# ZNF479 (zinc finger protein 479)

Organism: Homo sapiens
Source: ChEA3 tissue library, upper GI
Content: genes co-expressed with the factor in samples of this tissue

Co-expressed genes (300):
ARHGAP42P3, OR2X1P, HSPD1P21, AP000445.1, OR4A43P, RP11-126O22.4, OR10G6, PAGE3, RP3-510O8.3, IL22, OR10H3, ZNF92P2, AMD1P2, RHO, BRD7P6, C5orf52, OR4A7P, CIR1P2, RFPL4AP6, RP3-416J7.1, RP11-359I18.1, AC090283.3, RPL7P55, DEFB119, CTA-125H2.3,
RPL12P22, TUBB8P9, NF1P11, RP11-58A17.2, HAUS6P2, PPATP2, RPL6P9, UBE2V2P3, KISS1R, RP11-126O22.2, RP11-192B18.1, NF1P4, LL22NC03-88E1.18, CCDC54, RP11-49I11.3, RP11-528A10.2, RP11-98P2.1, PSMC1P12, SH2D4B, RP11-548K12.12, FADS2B, GPR149, IZUMO3, LSM6P2, RP5-849L7.1,
AC115617.2, CA5AP1, OR2H4P, PABPC1L2B, MIA-RAB4B, NPM1P10, KIF4CP, CFTRP3, PRELID3BP1, RPS24P12, RP11-33E15.1, TCHHL1, OR5AC4P, ERAS, ARSH, RP11-546B8.6, RPS24P6, CALR4P, ZSCAN5C, ABCC12, TCP11X1, RPL6P12, HSD3B2, RP11-389C8.1, OCM,
PHB1P15, TMEM225, RP11-61D1.3, FCRL4, SATL1, RBMX2P2, FRMD7, LRRC37A14P, RP11-493E3.1, BRD7P1, KLRF2, RPL6P21, KRT18P22, RPSAP2, NME8, RP11-548K12.13, GABRG1, AGXT2, TRIM53AP, ZAN, RP11-304C16.3, BOLA3P4, TOPORSLP, OR7E91P, RP11-420K14.6,
RPL3P12, SLC28A1, SNAI3, SPINK2, ADCY8, PKMP1, RPL21P24, SLC9B1P2, RP13-210D15.8, CLEC19A, TGM4, RP11-93I21.2, CTD-2372A4.1, RP11-203L2.3, MSMP, FAM217A, RPL7P52, SLCO6A1, KCNB2, DLEU7, AC021106.1, RPS3AP3, ZNF726, CLK3P2, RP13-638C3.6,
OACYLP, CDH22, ADGRA1, RPL21P133, KCNU1, HMGB3P17, RP11-91J3.1, RP11-30L15.4, OR10AE1P, ANGPTL7, PTGDR, RP11-529H22.1, HSP90B3P, NR1H4, F13B, RP11-459A10.1, TGFBR3L, ADORA1, HAND1, EGF, IGFL3, RETNLB, SLC36A3, AC138645.2, FSCN2,
RPS3AP4, RP1-102G20.2, PAK5, RPS2P41, SCGN, ZNF77, PLEKHD1, RPS23P10, RP11-481K9.4, RP3-415N12.1, PTH2, RNASE10, RP11-475I24.1, CPHL1P, SHISA9, TMEFF2, DUXA, GABRR3, EXTL1, TMEM150B, GOLGA8IP, RPSAP17, SLC18A3, OR7E13P, GPR26,
PARP1P1, FABP3, BLOC1S2, RAB33A, RP4-612C19.1, OR7D2, VIP, ARHGAP36, LGALS12, SCG5, PCDHGB7, AC012358.4, PIWIL1, MLLT11, SCG3, GPR158, PTPRR, WFDC11, AC017081.2, RP11-293I14.2, OVCH1, NRADDP, MCHR1, USP33, APOBEC3H,
CPLX1, MAP7, ATOSB, ATP6V1G2, MGST3, MAP3K13, SPINK9, ZNF578, AC013439.4, BTBD8, CFAP54, TBC1D29P, SFT2D2, C18orf63, HAT1, SLCO1A2, TMEM35A, BOLA2P2, UPK2, FGF5, ZSWIM5P2, FAM241B, NANOS3, KLHL4, YWHAQP5,
ANO3, KPNA5, ABC14-864958H18.2, RP11-548H18.2, PAX1, RTN1, SIAH3, GRK7, POTEI, CHRNA7, CTD-2568A17.1, ZIC5, KCNIP4, SNX7, BP-21201H5.1, CCN3, CECR2, RP11-341D18.6, DDX43, ZNF833P, TMEM132B, RP11-2J18.1, AMER2, MYRIP, LIX1,
STK32A, ASMT, ARPP21, ZNF471, RASEF, OR2AL1P, RP1-140K8.2, ZFRP1, MBIP, RABIF, AOX3P, BRD3OS, KLRG1, AC007204.3, MROH3P, GOLGA2P8, KRTAP3-1, MGAT4C, AC003989.3, JPH4, NFAM1, KIAA1328, MCF2L, NSG1, FKBP1C,
MAP2, CEP15, SPHKAP, ZFP69, RP11-506B6.7, SCN3A, GLT1D1, DLGAP1, PPP1R1A, CFAP65, GRIN2B, CRABP1, BEX4, UCHL1, FBXL2, TSNAX, VDAC3, MIPOL1, RPL17P26, CTNNA2, FAM228B, PMP2, CYSLTR1, SEMA3E, LGI1
